Organism: Danio rerio
Source: Gene Ontology annotations
Aspect: molecular function
Evidence codes: IBA biological aspect of ancestor; IEA electronic annotation

Genes annotated directly (5):
- cdkn1a (cyclin dependent kinase inhibitor 1A): enables, IEA
- cdkn1ba (cyclin dependent kinase inhibitor 1Ba): enables, IEA; IBA
- cdkn1cb (cyclin dependent kinase inhibitor 1Cb): enables, IEA
- cdkn2 (cyclin dependent kinase inhibitor 2): enables, IBA
- hexim1 (HEXIM P-TEFb complex subunit 1): enables, IEA; IBA

GO term: cyclin-dependent protein serine/threonine kinase inhibitor activity
Binds to and stops, prevents or reduces the activity of a cyclin-dependent protein serine/threonine kinase.
Identifier: GO:0004861
Synonyms: cyclin dependent protein kinase inhibitor activity
Parent terms: is a cyclin-dependent protein serine/threonine kinase regulator activity; is a protein serine/threonine kinase inhibitor activity
